NSL complex
Canis lupus familiaris, Gene Ontology annotations

A histone acetyltransferase complex that catalyzes the acetylation of a histone H4 lysine residues at several positions. In human, it contains the catalytic subunit MOF, NSL1/KIAA1267, NSL2/KANSL2, NSL3/KANSL3, MCRS1, PHF20, OGT1, WDR5 and HCF1.

Identifier: GO:0044545
Synonyms: non-specific lethal complex
Parent terms: is a H4 histone acetyltransferase complex
Aspect: cellular component
Evidence codes: IBA biological aspect of ancestor; IEA electronic annotation

Genes annotated directly (3):
- HCFC1 (host cell factor C1): part of, IEA
- MCRS1 (microspherule protein 1): part of, IEA
- OGT (O-linked N-acetylglucosamine (GlcNAc) transferase): part of, IEA

Genes annotated directly: part of, IBA; IEA (7):
KANSL1, KANSL1L, KANSL2, KANSL3, KAT8, PHF20, PHF20L1
